# selenide, water dikinase activity

Organism: Sus scrofa
Source: Gene Ontology annotations
Aspect: molecular function
Evidence codes: IBA biological aspect of ancestor; IEA electronic annotation; ISS sequence or structural similarity

Catalysis of the reaction: ATP + H2O + hydrogen selenide = AMP + 3 H+ + phosphate + selenophosphorate.

Genes annotated directly (2):
- SEPHS1 (selenophosphate synthetase 1): enables, IEA; IBA
- SEPHS2 (selenophosphate synthetase 2): enables, IEA; ISS; IBA

Identifier: GO:0004756
Synonyms: selenophosphate synthase activity
Parent terms: is a kinase activity; is a phosphotransferase activity, paired acceptors
